Organism: Caenorhabditis elegans
Source: Alliance of Genome Resources disease annotations
Evidence codes: IEA electronic annotation

Associated genes (1):
- mks-3 (Meckelin): implicated via orthology, IEA based on TMEM67 (Hsa), Tmem67 (Mmu)

Disease: Joubert syndrome 6
A Joubert syndrome that has material basis in homozygous or compound heterozygous mutation in the TMEM67 gene on chromosome 8q22.
Identifier: DOID:0111001
Synonyms: JBTS6
Parent terms: is a Joubert syndrome; is a ocular motility disease; is a kidney disease
